Organism: Mus musculus
Source: singleCellBase
Tissue: Skin

Markers, PMID 30595533 (3):
Bmp4 Ptch1 Sox2

Cell type: Dermal condensate, Skin
Papers: Single-Cell Analysis Reveals a Hair Follicle Dermal Niche Molecular Differentiation Trajectory that Begins Prior to Morphogenesis
